Structure: adult allatostatin A neuron of superior lateral protocerebrum
Species: Drosophila melanogaster
Database: Alliance of Genome Resources curated wild-type expression
Description: Allatostatin A-expressing neuron of the adult that has its cell body in the superior lateral protocerebrum (Ni et al., 2019). These neurons are glutamatergic and express the Allatostatin A neuropeptide (Ni et al., 2019). Their activation increases sleep upstream of ExFl2 neurons, to which they synapse in the superior medial protocerebrum (Ni et al., 2019).
Identifier: FBbt:00049007
Synonyms: SLP-AstA
Parent terms: is a supraesophageal ganglion neuron; is a allatostatin A neuron; is a neurosecretory cell of adult brain; is a adult peptidergic neuron; is a adult glutamatergic neuron

Genes expressed here (1):
- AstA (Allatostatin A): (pupal stage, in situ reporter) PMID:30799245
